# Mettl21e

Organism: Mus musculus
Source: miEAA, miRTarBase mature

microRNAs (5):
mmu-miR-150-5p mmu-miR-5125 mmu-miR-3110-5p mmu-miR-1927 mmu-miR-5127
